# inositol-3,4,6-trisphosphate 1-kinase activity

Organism: Gallus gallus
Source: Gene Ontology annotations
Aspect: molecular function
Evidence codes: IEA electronic annotation; ISS sequence or structural similarity

Catalysis of the reaction: 1D-myo-inositol 3,4,6-trisphosphate + ATP = 1D-myo-inositol 1,3,4,6-tetrakisphosphate + ADP + H+.

Genes annotated directly (1):
- ITPK1 (inositol-tetrakisphosphate 1-kinase): enables, ISS; IEA

Identifier: GO:0052835
Synonyms: inositol 3,4,6-trisphosphate 1-kinase activity
Parent terms: is a inositol trisphosphate kinase activity
